# abnormal vomeronasal sensory neuron physiology

Organism: Mus musculus
Source: Mouse Genome Informatics, Mammalian Phenotype annotations of single-gene genotypes

any functional anomaly of chemosensitive cells that innervate the vomernasal organ epithelium and are responsible for receiving and transmitting pheromone signals

Genes whose perturbation gives this phenotype (5):
- Fpr3 (formyl peptide receptor 3): Fpr3<tm1b(EUCOMM)Hmgu>/Fpr3<tm1b(EUCOMM)Hmgu> PMID:31653840; Fpr3<del>/Fpr3<del> PMID:31653840
- Trpc2 (transient receptor potential cation channel, subfamily C, member 2): Trpc2<tm1Mom>/Trpc2<tm1Mom> PMID:31653840
- Plcb2 (phospholipase C, beta 2): Plcb2<tm1Dwu>/Plcb2<tm1Dwu> PMID:26046438
- Vmn2r26 (vomeronasal 2, receptor 26): Vmn2r26<tm2Mom>/Vmn2r26<tm2Mom> PMID:19935653
- Nrp2 (neuropilin 2): Nrp2<tm1.2Mom>/Nrp2<tm1.2Mom> PMID:12019322

Identifier: MP:0011678
Parent terms: is a abnormal sensory neuron physiology; is a abnormal vomeronasal organ physiology
